dicarboxylic acid transport
Bos taurus, Gene Ontology annotations

The directed movement of dicarboxylic acids into, out of or within a cell, or between cells, by means of some agent such as a transporter or pore.

Identifier: GO:0006835
Parent terms: is a carboxylic acid transport
Child terms with annotated genes: glutamate secretion (2); bilirubin transport (2); C4-dicarboxylate transport (21); alpha-ketoglutarate transport (5); folic acid transport (5); oxalate transport (8); L-glutamate import (19); methotrexate transport (2)
Aspect: biological process
Evidence codes: IEA electronic annotation

Genes annotated directly (1):
- SLC25A10 (solute carrier family 25 member 10): involved in, IEA

Further genes annotated to more specific terms (47):
- SLC7A11 (solute carrier family 7 member 11)
- SLC26A10 (solute carrier family 26 member 10)
- SLC1A6 (solute carrier family 1 member 6)
- SLC38A6 (solute carrier family 38 member 6)
- SLC26A8 (solute carrier family 26 member 8)
- SLC19A1 (solute carrier family 19 member 1)
- SLC46A1 (solute carrier family 46 member 1)
- TTYH1 (tweety family member 1)
- SLC1A7 (solute carrier family 1 member 7)
- SLC25A12 (solute carrier family 25 member 12)
- SLC26A5 (solute carrier family 26 member 5)
- GJA1 (gap junction protein alpha 1)
- SLC17A6 (solute carrier family 17 member 6)
- SLC26A11 (solute carrier family 26 member 11)
- SLC22A6 (solute carrier family 22 member 6)
- ABCC5 (ATP binding cassette subfamily C member 5)
- SLC13A5 (solute carrier family 13 member 5)
- SLC1A3 (solute carrier family 1 member 3)
- VPS54 (VPS54 subunit of GARP complex)
- SLC25A13 (solute carrier family 25 member 13)
- SLC25A1 (solute carrier family 25 member 1)
- SLC22A7 (solute carrier family 22 member 7)
- SLC13A2 (solute carrier family 13 member 2)
- ARL6IP5 (ADP ribosylation factor like GTPase 6 interacting protein 5)
- LRRC8B (leucine rich repeat containing 8 VRAC subunit B)
- SLC26A4 (solute carrier family 26 member 4)
- SLC1A4 (solute carrier family 1 member 4)
- SLC17A7 (solute carrier family 17 member 7)
- SLC25A11 (solute carrier family 25 member 11)
- TTYH3 (tweety family member 3)
- SLC1A1 (solute carrier family 1 member 1)
- KCNK1 (potassium two pore domain channel subfamily K member 1)
- SLC16A1 (solute carrier family 16 member 1)
- SLC26A2 (solute carrier family 26 member 2)
- ALB (albumin)
- LRRC8C (leucine rich repeat containing 8 VRAC subunit C)
- SLC26A3 (solute carrier family 26 member 3)
- UCP2 (uncoupling protein 2)
- FOLR1 (folate receptor alpha)
- SLC3A1 (solute carrier family 3 member 1)
- SLC25A22 (solute carrier family 25 member 22)
- SLC1A2 (solute carrier family 1 member 2)
- LRRC8E (leucine rich repeat containing 8 VRAC subunit E)
- SLC26A7 (solute carrier family 26 member 7)
- SLC1A5 (solute carrier family 1 member 5)
- ABCC2 (ATP binding cassette subfamily C member 2)
- LRP2 (LDL receptor related protein 2)
